GO term: gel phase of interstitial matrix
Species: Gallus gallus
Database: Gene Ontology annotations
Description: Hydrogel filling the interstitial extracellular matrix space. Composed of proteoglycans such as hyaluronan and lectin-binding proteoglycans, SPOCK proteoglycans and small leucin-rich proteoglycan (SLRP).
Identifier: GO:0140150
Parent terms: is a external encapsulating structure; part of interstitial matrix
Aspect: cellular component
Evidence codes: IEA electronic annotation

Genes annotated directly (1):
- CHADL (chondroadherin-like): is active in, IEA | located in, IEA

Genes annotated directly: is active in, IEA (4):
- HAPLN1 (hyaluronan and proteoglycan link protein 1)
- IMPG2 (interphotoreceptor matrix proteoglycan 2)
- IMPG1 (interphotoreceptor matrix proteoglycan 1)
- HAPLN2 (hyaluronan and proteoglycan link protein 2)

Genes annotated directly: located in, IEA (8):
- SPOCK1 (SPARC/osteonectin, cwcv and kazal like domains proteoglycan 1)
- OPTC (opticin)
- SPOCK3 (SPARC/osteonectin, cwcv and kazal like domains proteoglycan 3)
- OMD (osteomodulin)
- SPOCK2 (SPARC/osteonectin, cwcv and kazal like domains proteoglycan 2)
- OGN (osteoglycin)
- HAPLN4 (hyaluronan and proteoglycan link protein 4)
- EPYC (epiphycan)
